# regulation of GTPase activity

Organism: Mus musculus
Source: Gene Ontology annotations
Aspect: biological process
Evidence codes: IDA direct assay; IMP mutant phenotype; ISS sequence or structural similarity

Any process that modulates the rate of GTP hydrolysis by a GTPase.

Genes annotated directly (11):
- Chn1 (chimerin 1): involved in, IDA PMID:17719550
- Dab2ip (disabled 2 interacting protein): involved in, IMP PMID:19948740
- Epha4 (Eph receptor A4): involved in, IDA PMID:17719550; IMP PMID:18094260
- Ngef (neuronal guanine nucleotide exchange factor): involved in, IDA PMID:17143272
- Ntrk2 (neurotrophic tyrosine kinase, receptor, type 2): involved in, IDA PMID:16801538
- Plxnb2 (plexin B2): involved in, IMP PMID:17554007
- Popdc1 (popeye domain cAMP effector 1): involved in, IDA PMID:18541910
- Pycard (PYD and CARD domain containing): involved in, IMP PMID:21892172
- Sipa1l1 (signal-induced proliferation-associated 1 like 1): involved in, IMP PMID:18094260
- Tbc1d15 (TBC1 domain family, member 15): involved in, IDA PMID:16055087
- Tiam1 (T cell lymphoma invasion and metastasis 1): involved in, IDA PMID:16801538

Genes annotated directly: involved in, ISS (4):
- Arhgap44 (Rho GTPase activating protein 44)
- Itgb1bp1 (integrin beta 1 binding protein 1)
- Rab3gap2 (RAB3 GTPase activating protein subunit 2)
- Tbc1d10b (TBC1 domain family, member 10b)

Further genes annotated to more specific terms (134):
Iqsec3, Bcar3, Spry2, Snx18, Mkks, Akt2, Tsc1, Arhgef7, Dock8, Ralgapb, Mmut, Rgs8, Dennd1a, Rasgrp1, Dennd1b, Zc3h15, Gnao1, Dock9, Snx9, Rgp1, Mtss2, Rapgef2, Myo9b, Asap3, Arhgap35,
Plxnb3, Pecam1, Ptk2b, Rgs4, Rapgef1, Epha2, Pip5k1a, Lrrk2, Arap1, Ntrk1, Net1, Arhgap42, Rrp1b, Rapgef3, Scrib, Crk, Arhgef19, Arrb1, Map2k1, Rap1a, Ric1, Abr, Tbc1d20, Thy1, Syde1,
S1pr1, Ect2, Usp17le, Rap1gap, Prtn3, Sema4d, Arhgap11a, Grhl3, Amph, Rgs7, Itgb1, Ralbp1, Rgs10, Arl2, Rcc2, Dock11, Bbs4, Icam1, Evi5l, Rasgrf1, Rab11fip2, Rgn, Als2, Rgs14, Lrch1,
Rtn4r, Bin1, Kalrn, Rhog, Arhgef5, Ptprn2, Arhgef16, Itga6, F2rl1, Ccdc125, Apc2, Amot, Usp6nl, Coro1c, Bcr, Ralgapa2, Arhgap24, Rangap1, Rgs1, Ripor2, Nedd9, Ndel1, Prex1, Rgma, Rasgrp2,
Tmed2, Rgs6, Sh3bp4, Odam, Snx13, Rack1, Nf1, Tbc1d7, Rgs16, Eif2b1, Arfgef1, Gpsm1, Adcyap1, Sgsm3, Eif2s1, Spry1, Eif2b4, S100a10, Vav1, Arrb2, Ripor1, Srgap2, Ralgapa1, Ttc8, Crkl,
Rap1gds1, Evi5, Tbc1d30, Dock10, Plxnb1, Tbc1d2, Sh3bp1, Mex3b, Ezh2

Identifier: GO:0043087
Parent terms: is a regulation of hydrolase activity
Child terms with annotated genes: negative regulation of GTPase activity (26); positive regulation of GTPase activity (113); negative regulation of guanyl-nucleotide exchange factor activity (6)
